Organism: Homo sapiens
Source: Human Phenotype Ontology gene annotations

Genes with this phenotype in their diseases (11):
- EMD (emerin): dilated cardiomyopathy 3C (OMIM:301163, 1/1); X-linked Emery-Dreifuss muscular dystrophy (ORPHA:98863, very rare)
- FHL1 (four and a half LIM domains 1): X-linked Emery-Dreifuss muscular dystrophy (ORPHA:98863, very rare)
- GJA5 (gap junction protein alpha 5): atrial standstill 1 (OMIM:108770, 1/1)
- GNB5 (G protein subunit beta 5): GNB5-related intellectual disability-cardiac arrhythmia syndrome (ORPHA:542306, frequent)
- LMNA (lamin A/C): Autosomal recessive Emery-Dreifuss muscular dystrophy (ORPHA:98855, frequent); Autosomal dominant Emery-Dreifuss muscular dystrophy (ORPHA:98853, very rare)
- NPPA (natriuretic peptide A): Isolated atrial standstill (ORPHA:1344, very frequent)
- SCN5A (sodium voltage-gated channel alpha subunit 5): Isolated atrial standstill (ORPHA:1344, very frequent); sick sinus syndrome 1 (OMIM:608567)
- SGO1 (shugoshin 1): chronic atrial and intestinal dysrhythmia (OMIM:616201, 4/17)
- SYNE1 (spectrin repeat containing nuclear envelope protein 1): Autosomal dominant Emery-Dreifuss muscular dystrophy (ORPHA:98853, very rare)
- SYNE2 (spectrin repeat containing nuclear envelope protein 2): Autosomal dominant Emery-Dreifuss muscular dystrophy (ORPHA:98853, very rare)
- TMEM43 (transmembrane protein 43): Autosomal dominant Emery-Dreifuss muscular dystrophy (ORPHA:98853, very rare)

Phenotype: Ventricular escape rhythm
A ventricular escape rhythm occurs whenever higher-lever pacemakers in AV junction or sinus node fail to control ventricular activation. Escape rate is usually 20-40 bpm, often associated with broad QRS complexes (at least 120 ms).
Identifier: HP:0005155
Synonyms: Idioventricular escape rhythm
Parent terms: is a Ventricular arrhythmia
